Transcription factor: MBD4 (methyl-CpG binding domain 4, DNA glycosylase)
Species: Homo sapiens
Database: ChEA3 tissue library, heart
Content: genes co-expressed with the factor in samples of this tissue

Co-expressed genes (300):
METAP2 YWHAB MPHOSPH6 ZMAT2 EIF2AK1 FSAF1 PIGX BLOC1S2 DRAM2 SIRAL1 SRP72 CWC27 AIMP1 RAB1A NEMF FIP1L1 RABEPK COX19 SYF2 PPP2R5E CCDC25 RNF214 BCCIP AHCYL1 ZCRB1
SMNDC1 CLNS1A CCDC174 DIMT1 GTPBP4 PTPMT1 RAB11A RBM17 ZC3H15 NOL7 CCDC112 TRMT6 VCF1 PTS ENY2 FRG1 GGNBP2 PTGR1 UBE2K RIOK2 CHMP5 ZBED11 TCP1 TRNAU1AP ABI1
NKAPD1 CWF19L2 NGDN CETN2 SUMO1 CNIH4 CYRIB CCDC59 METTL5 SNX2 SLC25A17 DNAJC8 CHRAC1 MRPL17 PPP1R8 POMP FBXO11 KCMF1 DNAJC2 PSMC1 EI24 CFAP36 C1orf50 NUFIP1 GTF2F2
ERP44 RTRAF ZCCHC9 MTCH2 LSM8 SNRNP27 NSL1 OGFOD1 EBAG9 NSA2 TUBGCP4 TOMM22 TMCO1 ATG12 ARSG LTO1 STK24 PUS3 RPL36AL ARL3 FKBP7 RAB2A SPATS2L SMAGP RIPK2
GTF2H5 TMA16 DYRK4 IMPACT SNRPB2 MRPL47 UBLCP1 EIF2S2 ZDHHC7 GRSF1 ZNF706 TFB1M TBC1D7 RBM34 ODR4 TSN PSMA4 PPP2R2A RBIS ATXN10 UBE2R2 PIN4 UQCC6 PHYKPL C18ORF21
UFM1 TBPL1 C5orf22 CNNM2 EEF1AKMT1 C1D FRA10AC1 ANAPC10 DERL2 TRAPPC2L GGPS1 RAB9A NUDCD2 CHMP2B PWP1 ANP32B IER3IP1 MRPL3 RPUSD4 CAAP1 C1orf52 USP48 EIF3J EBNA1BP2 ORMDL2
PLRG1 CTBP2 MRPS21 PSMA5 PERP TXNRD3 ZNF143 TMEM87A TCEAL9 CNOT7 COMMD6 SS18L2 MRPL51 DYNC1I2 SPA17 MRPL52 TXNDC17 PFDN4 MAP7D3 ARFIP1 ALG5 OARD1 UTP15 AAGAB HINT1
SFT2D1 PPIG MEAF6 PPIL4 RBM7 PBDC1 SPCS2 EXOSC8 MESD CLINT1 CYP2R1 PDCD2 TBCA APTX KIN PTRHD1 DNAJC25 BRD7 ESF1 ATG7 PSME3IP1 IL18BP SDF2 LZTFL1 ACOT13
SNRPG COPS2 UBE2F ACP1 TMEM183A CISD2 EIF3H VCF2 SNX24 RAE1 NPC2 CAMLG HDDC2 MRPL13 SHTN1 WAC PGRMC2 CWC22 STIMATE-MUSTN1 SMAP1 SEM1 GLRX3 TTF1 RPAP3 URI1
ZCCHC10 RTF2 GTF3C3 RNF7 UTP3 GLCCI1 ABT1 ZBTB14 DENND1A RPA3 GATC RP11-561B11.2 WIPF2 AK6 UBE2D3 ARL4A ISY1 TSLIG2 CETN3 BBS9 PMFBP1 DCAF10 BRF2 ATMIN SUMO2
JAGN1 RTF1 SREK1IP1 PPP3CA RPS14 RMP64 TRIP4 E2F6 SRI RP11-49K24.6 FBXO45 CCZ1 SLC25A33 SNRPF TXNL4A IVNS1ABP C12orf43 PSMD1 SNAPC3 PRMT2 RPS27A ING2 PRPF38B GRIN3B ALG2
SDC2 UBL3 CMTM7 AKAP8 CENATAC SNRPD1 AMZ2P1 TMEM135 GTPBP8 RPL22 GCC1 SPTSSA POLR3H SERP1 VPS72 DDX27 GID8 REPS1 RPL37 RPS26 SLC35D2 MYCBP TMBIM6 ERG28 TOMM7
